# tooth 4V

Organism: Danio rerio
Source: Alliance of Genome Resources curated wild-type expression
Aspect: zebrafish anatomy

Ceratobranchial 5 tooth which is posterior to tooth 3V and anterior to tooth 5V in the ventral tooth row.

Genes expressed here (23):
- dlx2a (distal-less homeobox 2a): (Hatching:Long-pec, RNA in situ) PMID:16509892; (Hatching:Long-pec, RNA in situ) PMID:25652838; 4 more
- bmp2b (bone morphogenetic protein 2b): (Hatching:Long-pec, RNA in situ) PMID:17073935; (Hatching:Pec-fin, RNA in situ) PMID:17073935
- eve1 (even-skipped-like1): (Larval:Day 5, RNA in situ) PMID:15254906; (Larval:Protruding-mouth, RNA in situ) PMID:15254906; 1 more
- lhx8a (LIM homeobox 8a): (Hatching:Long-pec, RNA in situ) PMID:15355794
- sp7 (Sp7 transcription factor): (Hatching:Long-pec, RNA in situ) PMID:22253766; (Hatching:Pec-fin, RNA in situ) PMID:22253766
- lhx6a (LIM homeobox 6a): (Hatching:Long-pec, RNA in situ) PMID:15355794
- dlx3b (distal-less homeobox 3b): (Larval:Protruding-mouth, RNA in situ) PMID:16509892; (Larval:Day 4, RNA in situ) PMID:16509892; 1 more
- pitx2 (paired-like homeodomain 2): (Hatching:Long-pec, RNA in situ) PMID:15355794
- dlx5a (distal-less homeobox 5a): (Hatching:Long-pec, RNA in situ) PMID:16509892; (Larval:Protruding-mouth, RNA in situ) PMID:16509892; 2 more
- itgb3b (integrin subunit beta 3b): (Larval:Protruding-mouth, RNA in situ) PMID:17626277
- dkk1b (dickkopf WNT signaling pathway inhibitor 1b): (Hatching:Pec-fin, RNA in situ) PMID:25339911
- bmp4 (bone morphogenetic protein 4): (Hatching:Pec-fin, RNA in situ) PMID:17073935; (Hatching:Long-pec, RNA in situ) PMID:17073935
- dlx4b (distal-less homeobox 4b): (Hatching:Long-pec, RNA in situ) PMID:16509892; (Larval:Day 4, RNA in situ) PMID:16509892
- gja1b (gap junction protein alpha 1b): (Hatching:Long-pec, RNA in situ) PMID:22253766; (Larval:Protruding-mouth, RNA in situ) PMID:22253766; 2 more
- bmp2a (bone morphogenetic protein 2a): (Hatching:Pec-fin, RNA in situ) PMID:17073935
- fgf3 (fibroblast growth factor 3): (Hatching:Long-pec, RNA in situ) PMID:15355794
- itgav (integrin subunit alpha V): (Larval:Day 4, RNA in situ) PMID:17626277; (Larval:Protruding-mouth, RNA in situ) PMID:17626277
- atp2b1a (ATPase plasma membrane Ca2+ transporting 1a): (Larval:Protruding-mouth, RNA in situ) PMID:23353107
- scpp5 (secretory calcium-binding phosphoprotein 5): (Larval:Protruding-mouth, RNA in situ) PMID:34690799
- cyp26b1 (cytochrome P450 family 26 subfamily B member 1): (Hatching:Long-pec, RNA in situ) PMID:25652838
- fgf4 (fibroblast growth factor 4): (Hatching:Long-pec, RNA in situ) PMID:15355794
- dlx4a (distal-less homeobox 4a): (Hatching:Long-pec, RNA in situ) PMID:16509892; (Larval:Protruding-mouth, RNA in situ) PMID:16509892
- dlx2b (distal-less homeobox 2b): (Larval:Protruding-mouth, RNA in situ) PMID:16509892; (Hatching:Long-pec, RNA in situ) PMID:15355794; 7 more

Identifier: ZFA:0001143
Parent terms: is a ceratobranchial 5 primary tooth; part of ventral tooth row
